Organism: Homo sapiens
Source: Enrichr library Rummagene signatures
Set type: gene sets mined from supplementary tables of open-access papers
Resource: https://rummagene.com/

Labelled up (218):
RASGRP1 NEBL CDC20B CLIP2 NR4A1 ABTB2 SLC39A9 SYTL4 TCP10L DOCK10 FOXN4 MEGF11 PCDHB6 NAV2 DUSP1 TAPBP GBP2 TJP2 ARHGAP31 IFIH1 PHLDA2 CD80 JUNB PTGES CXCR4
TPPP IL15 C1QTNF1 AQP4 TNFRSF9 GADD45B CA8 SCN4B CSTA ANO9 MSX1 RELB IKZF1 CD44 ZCCHC12 TRAF1 CXCL5 SORCS1 HIVEP2 N4BP2L1 TMEM200A NFKB2 CD83 CXCR2 CCL20
ZNF267 HAS2 IL27RA IL5RA STING1 NUP153 SUSD4 CD70 PLAT IL18R1 STAT1 CCDC28B TENM2 FSCN1 EBI3 FMNL3 LAMB3 NPL DDR1 GEM CDC42EP5 SLC7A2 HLA-DQA2 ZC3H12A NIBAN1
BUD31 TNFAIP6 FSTL3 DEPP1 PCSK2 ADGRG2 CA3 SH3GL2 JAK3 TNF CCL1 SSTR2 IFIT3 IFI30 TNFAIP3 ICAM1 TLR3 PSME2 HLA-DOB CCNA1 NAV1 OLFM3 TNFSF4 SPATA16 CD24
NFKBIA REL NTRK2 KRT17 TNFAIP8 COBL FAS BMP2 PELO MYB PAPPA NAT2 ZBTB46 CXCL10 SELE RHEBL1 BATF3 NINJ1 EGFL6 MMD NFKBIZ TAPBPL VCAM1 ALPK2 SOX8
MTSS1 PSMB9 IRF1 LSS EGR1 PRR7 PLCE1 CXCL3 ZMIZ2 SH2B3 BIRC3 BCL3 IER3 TNC MATN2 HLA-DQA1 EMILIN2 NAT1 NOL4 ITGB8 NDE1 TAP2 CAV1 GPR50 PCDH8
CAPN12 CDH11 DCLK1 FBN1 CSRNP1 G0S2 MOB3B ZCCHC18 STX4 RGS5 DTX4 TFPI2 EPSTI1 CD40 KLF5 GBP3 ELOVL7 JAM2 KIAA1217 SNAP25 TAP1 SDC4 CCL5 CYLD CSF1
CCL2 RASSF5 PTCHD1 SERPINA3 CXCL6 GBP1 PER1 SELENOM LACC1 TGFA PSME1 ETS1 LAMP3 MYOF IER2 CX3CL1 SGPP2 NR4A2 TMCC2 FBLN5 NEDD9 SCG3 SORBS1 CHST13 PTX3
PTGER4 MAP3K8 PDZD2 CCND1 COL12A1 CXCL1 COL22A1 UBD FLVCR2 PPP2R2C CXCL2 SORL1 SLFN5 SNCAIP ERAP1 CLIC5 RFTN1 FAM43A

Gene list: PMC3401231-pone.0041003.s005.xls-293T Flag-Tax-1 up-Gene Symbol
Study: PMC3401231
